Set: peptidyl-amino acid modification
Species: Homo sapiens
Database: Harmonizome dataset GO Biological Process Annotations 2015
Description: The alteration of an amino acid residue in a peptide. (Gene Ontology, GO_0018193)
Link: http://amigo.geneontology.org/amigo/term/GO:0018193
Set type: biological process

Genes (744):
CSNK1A1, UBA2, EPHA2, NEU3, PRDM2, FGR, CLK3, MAGT1, MATK, MAPK13, CBX4, MSL2, ALG2, PRKD1, ST6GALNAC4, EIF2AK3, EGFR, MAN1A2, CRTC2, BAG6, SIRT4, STAT5A, TRRAP, DNAJC24, CARM1,
ABI2, PPIAL4D, BCR, GMPPB, STT3A, MAPK12, RIPK2, RFT1, IL12RB1, NSD1, SEC31A, TGFBR1, INSRR, EEF2, MED24, ST8SIA3, VRK2, RICTOR, TPST1, VKORC1L1, POR, FKBP3, PPIAL4A, DOT1L, MSL3,
SPOCK3, KAT2A, ING5, HIPK4, NTRK3, PRKAA2, DNAAF10, BRCA2, MAMDC2, NAA11, EHMT2, IVL, TRIM16, MCRS1, ING3, KAT14, PRDM6, SUMO2, CTH, LRRK2, FKBP1A, SRC, TIE1, GNE, DYRK1B,
EIF5A2, PDGFRB, SETD3, PTK7, PADI6, FGFR3, RPS6KA5, B4GALT5, IGF1R, TNKS, ASPHD2, PPIG, MERTK, PKDCC, HDAC4, DDOST, NKTR, BLK, CSNK1G1, FRK, PRMT3, BGN, SPOCK2, QPCT, ST3GAL6,
PINK1, PPIL2, CAMKMT, EZH2, BRD1, NAA10, DPM3, PRDM14, KMT2E, PRMT7, PKN1, TAF9, MECP2, ACTL6A, CALR, DYRK2, SRD5A3, IL12RB2, PROS1, NTRK2, TRIM28, EIF2AK2, FBXO11, AKT1, EDEM3,
DPH2, CHD5, FLT4, DOLPP1, SPI1, TUSC3, ST3GAL3, ALG12, ITK, CPA4, GAS6, FGFR1, EPHA8, PRDM5, B4GALT6, NCOA2, NANS, EPHA10, MAP2K4, SUV39H1, MSL1, DDR1, KMT2D, IRF4, SIRT5,
OSM, HIPK2, FGFR4, CTR9, YEATS4, ALG13, PIAS3, GHR, KMT5C, MYO3B, DPH3, LEP, DPY19L3, SETDB2, NSMCE2, NSD2, PPIE, GALNT2, NAA20, PDIA2, METAP2, MGAT1, NAT8, NMT2, NEU1,
POLE4, SAE1, PPIL1, FKBP10, SETD6, ST8SIA4, DYRK4, MET, SETD1B, EDEM1, PXN, FGFR2, MAN1A1, SENP2, WEE2, TPGS1, ERBB2, AURKA, PIAS1, CLIP3, TEC, FKBP5, YEATS2, CREBBP, SKIC8,
TAF1L, PMM2, PPIH, EPHA6, NAA50, ASPHD1, EPHA4, POLE3, PTK2, SEC24B, OGT, MORF4L1, P4HB, WEE1, RANBP2, TTK, PDGFB, UHMK1, P3H1, MGAT2, TOPORS, PDF, ST8SIA5, SENP6, TAF1,
TXK, PROZ, ABI1, FKBPL, TPST2, HMGA2, ZAP70, B4GALT2, ATR, ST3GAL4, P3H2, PPIL6, ST6GALNAC6, TTLL6, AGTPBP1, CDC7, PRKCZ, NLK, ST8SIA2, EPO, ABI3, DPY30, EIF5A, PRKACA, TCF3,
ALG11, KDM6A, VCP, MAPK7, KAT7, TTLL1, RYK, SMYD2, FURIN, CSNK1A1L, MAN1C1, ATF2, IFNL4, PDGFRA, PDIA3, SEC24D, DDR2, ASH1L, PRAG1, ALG8, ALG6, PARK7, VCPKMT, SGF29, FES,
STK16, PHF20, CSNK1G2, GFPT2, EEF2KMT, PPWD1, PRKCE, MUSK, SUMO4, NEU2, PROC, DPY19L4, RTF1, TTBK2, MBD3, KIT, TET3, ATP7A, MGAT4A, ALK, EPHB1, PLK1, MYOD1, DSTYK, CDK1,
FKBP14, RELN, BAZ2A, ASPH, ELP4, P4HA2, AXL, ATM, DHPS, RBBP5, PPID, MVD, SYK, MAP3K9, SUV39H2, CRTAP, WDR82, NCOA1, KMT2C, EGLN3, EPHA3, DOHH, ROR2, FKBP7, EP400,
PPIC, F7, TAF10, PRDM7, TRIM27, PRMT5, OXSR1, CAD, PTPA, MAP4K1, CLK4, MAP3K10, ARID4B, GANAB, MAPKAPK3, ST3GAL5, BCL11A, ZDHHC9, HIPK3, FKBP8, PRDM8, DPAGT1, KMT2A, ARID4A, MCFD2,
RUVBL2, SYVN1, NAT8B, MKNK2, DPH1, ZDHHC7, UBE2I, UAP1, VRK3, EYA1, CSNK1G3, GALNT11, PEAK1, NANP, ERBB4, APOA1, LMAN1, PRMT1, SIRT2, BRSK2, JADE3, F9, TLK2, KAT5, B4GALT4,
EPHB3, METAP1D, LIF, IL24, UBE2G2, MST1R, PPIF, TAF6L, ALG3, PTPN6, ST6GALNAC2, EPHB2, SUMO1, GALNT1, TADA3, DPM1, ST6GAL2, DPH6, KDR, JAK2, HMBS, TEK, EHMT1, MOGS, SETMAR,
PIN1, PIN4, CTSA, FKBP2, HAT1, CAMK2A, AGBL4, MAPK3, STK39, CEP43, P3H3, QPCTL, MAP2K1, UGGT2, PPIB, PRKAA1, ILK, PIAS4, DPH7, SETDB1, KDM3A, BCL2, JMJD6, TYRO3, NAA30,
NDNF, PDPK1, ST6GAL1, MAP3K7, CRIPTO, MGAT4B, ST6GALNAC3, SUPT3H, EPHA1, SIRT1, MOCS3, PRMT2, DERL3, METAP1, RAB3D, MAPK14, MBOAT4, PRDM9, DHDDS, NOS1, HCFC1, DPH5, MAP2K5, CAMK2B, EPHA7,
SMYD1, STK4, PAXIP1, PRMT6, F10, KAT6B, CDK5R1, LYN, MBIP, DCN, LMTK2, CLK2, PRKCD, RPN1, PDK3, NTMT1, CDK2, SUMO3, ACVR1, IL21, EGLN1, SENP1, WDR5, EP300, CAMK4,
IL15, UBE2J1, AURKB, ALG14, PIAS2, GALNT3, SRCAP, TADA2A, MGAT4C, CCNB1, NTRK1, KANSL2, F2, FKBP6, EZH1, ALG10, MAP2K7, GAPDH, CEP41, MELK, LDB1, TGFBR2, PRKCB, TTC9B, NEU4,
SHC1, P4HA3, RPN2, RIPK1, ST8SIA1, CSNK1D, ST3GAL2, TRPM4, AGBL5, EGLN2, AGBL1, P4HA1, PRKDC, MANEA, HASPIN, CXXC1, BMX, DPY19L2, PRMT8, MAP2K6, SMG1, KMT5A, ROR1, AURKC, MAN2A2,
MAP2K3, SRMS, EPHA5, GLB1, PPIA, ST6GALNAC5, TNK1, LMTK1, SEC23A, APOA2, INSR, FKBP9, PRKCSH, DPM2, NEK6, CLSPN, BTK, CAMKK2, SEC24A, EPHB4, DPY19L1, MEAF6, RAB6A, ZDHHC21, MGAT5,
BRD4, GTF3C4, FUT8, TTLL7, DAD1, MAPK1, MAPKAPK2, KANSL3, RPS6KA2, NAT16, USP22, MTOR, MAP3K21, MLEC, SLC35A1, MAP3K12, PER1, KANSL1, PTK2B, ERN1, TADA1, PGM3, CSF1R, RAB3B, APBB1,
DCX, YES1, F2R, RET, CMAS, HIF1AN, SEC24C, ST3GAL1, GNPNAT1, SENP5, EFEMP1, TTN, SMARCA4, FLT3, MYLK2, ABL2, TTBK1, METTL21C, ABL1, PRKX, NPTN, ROS1, EDEM2, EGFLAM, MUL1,
ALG1, CDYL, LEF1, FKBP11, SLC17A5, CANX, ALG10B, MAN1B1, TESK2, JADE1, STT3B, JAK3, MARK2, PPIL3, PRKG2, COPRS, ALG9, ADH5, BRD8, B4GALT3, GGCX, CSK, TET2, WNK1, CLOCK,
FYN, PRKD2, DOLK, ATAT1, TTLL5, FLT1, IFIH1, HDAC9, ST6GALNAC1, ZNF335, METTL21A, PRLR, AGBL2, EPC1, LCK, MAP6D1, PKD1, PREB, CHEK1, ACVR1B, BRPF1, OGA, GSK3B, PADI4, EGR2,
RPS6KA4, HDAC6, PAK2, HCK, ELP3, FER, TTLL4, NEK1, KAT6A, MAN2A1, SETD7, TNK2, PRDX3, BRPF3, NOS2, MKNK1, SCYL1, LTK, SIRT3, PADI1, CDK5, FKBP4, TAF5, MORC3, NCOA3,
KAT8, OSTC, KAT2B, SMYD3, SAP130, SETD1A, PTK6, CFAP20, TGM2, RNF212, KMT2B, GFPT1, TYK2, GOLGA7, MAP2K2, JADE2, DYRK1A, MPI, NMT1, UGGT1, SAR1B, NPL, PADI2, ALG5, DMAP1,
ASH2L, BLOC1S1, CLK1, FKBP1B, VRK1, NSD3, GMPPA, MYO3A, PADI3, PCGF2, MEN1, CAMK2D, DYRK3, NAA60, PMM1, TAF5L, EGF, SUPT7L, ING4, USPL1, RUVBL1, IKBKB, PRKCA, B4GALT1, BAZ1B,
DR1, JAK1, TESK1, DCAF1, PPIL4, SEC13, MAPK8, MGAT3, SETD2, ST8SIA6, STYK1, VKORC1, OGFOD1, MAPKAPK5, CWC27, MAP3K11, MDM2, KMT5B, GRK2
